Cell type: Glial cell, Ascending aorta
Species: Mus musculus
Database: CellMarker 2.0
Cell Ontology: CL:0000125
Papers: Vascular Smooth Muscle Cell Subpopulations and Neointimal Formation in Mouse Models of Elastin Insufficiency. Arteriosclerosis, thrombosis, and vascular biology 2021 (PMID 34587758)
Tissue: Ascending aorta
Condition: normal

Marker genes (3):
- Sox10 (SRY (sex determining region Y)-box 10): experiment (PMID 34587758)
- Mal (myelin and lymphocyte protein, T cell differentiation protein): experiment (PMID 34587758)
- Prnp (prion protein): experiment (PMID 34587758)
